GOBP_INTRACELLULAR_PROTEIN_TRANSPORT
Mus musculus, MSigDB 2026.2.Mm, GO biological process

intracellular protein transport

Exact source: GO:0006886

Members (669):
Atg14, Gga2, Rab31, Chml, Akt1, B3gat3, Rims1, Napg, Cog3, Nup155, Vps36, Vps41, Gcc2, Itgb1, Ngfr, Hspb1, Tmed2, Ap3m1, Trim28, Psen1, Snf8, Elavl1, Scarb2, Stxbp3, Ap2a1,
Ptpn22, Il33, Pex13, Kif5b, Cdkn1a, Srp14, Pex19, Pik3c3, Nbr1, Bmp4, Ptpn11, Stk3, Ap1s3, Zdhhc2, Tuba1a, Gga1, Ap1m2, Gli3, M6pr, Rab32, Arf4, Sqstm1, Tgfb1, Rab20, Nup133,
Tnpo1, Rufy3, Prpf4b, Selenos, Vps26b, Tram2, Nf1, Exoc6, Traf3ip2, Ap4e1, Lcp1, Rftn1, Rab13, Lonp2, Arl11, Med1, Phip, Ranbp17, Zfand2b, Ranbp3l, Nfkbia, Rab29, Stat3, Kpna1, Pml,
Vps33b, Cry2, Ap3b2, Bag3, Tnfrsf1a, Ap1g2, Igf2r, Agtr2, Stx5a, Stxbp2, Wdr72, Acd, Ranbp3, Six2, Abca12, Frat2, Stx1a, Pex5, Pex1, Tbc1d13, Bcap31, Ranbp6, Ywhah, Fam53c, Rab8a,
Chp1, Ptpn1, Copz1, Srpra, Ndel1, Cd36, Zfyve16, Uhmk1, Park7, Kpna2, Csprs, Nup153, Tmed10, Irgm1, Vti1b, Sumo1, Mon2, Bard1, Ncoa4, Syndig1, Ipo11, Stx2, Ddx5, Smo, Tomm34,
Gm49336, Ptgs2, Psap, Hgs, Mlph, Tomm22, Arl1, Aldh7a1, Nup214, Strada, Timm21, Cfl1, Lep, Tomm20, Oaz3, Kpna4, Cabp1, Hm629797, Gas6, Dctn1, Nup54, Ndp, Sec63, Rbm22, Rab11a,
Shh, Oaz2, Lhcgr, Cwh43, Mdm2, Snx2, Xpo4, Rab43, Gripap1, Fermt1, Ramp3, Rab23, Snx10, Wipf1, Eif4enif1, Stradb, Arf2, Rilpl2, Nup35, Vps16, Ppm1a, Kcnq2, Kpna3, Ap3d1, Myrip,
Vps35, Nos3, Sytl3, Akirin2, Cttn, Rab2a, Ehd1, Stx6, Sec62, Chrm1, Zpr1, Kif20b, Copz2, Tgs1, Arl14, Insig1, Rab5c, Apod, Ice1, Ctdspl2, Tgfbrap1, Sfn, Copb1, Pik3r2, Nup50,
Tnpo3, Sec61a1, Nsg1, Pex14, Rab6b, Dnajc15, Ift22, Marcks, Pex16, Copb2, Tenm1, Snx1, Vps25, Mmp12, Prkd1, Dlg2, Copg2, Arl5b, Sec61g, Hspa9, Zdhhc12, Mpdz, Kat5, Spg11, Sprn,
Rab19, Vps37a, Irgm2, Ripor1, Rab7, Pkia, Cltb, Rabl3, Rasl2-9, Rab6a, Akap1, Hspa8, Ap3m2, Ptpn5, Vps26a, Appl2, Prkcq, Rffl, Camk4, Kpna7, Zc3h12a, Grip1, Zfand1, Vps37c, Npm1,
Ergic3, Srp54c, Gsk3b, Xpo7, Cep290, Vps28, Vps33a, Pex10, Sytl5, Rab24, Camk1, Cdkn2a, Hnf4a, Hsp90aa1, Arl4a, Tpr, Gckr, Hsp90ab1, Pex26, Ap3s1, Unc93b1, Ect2, Txn1, Arfip1, Sar1b,
Ap1s2, Egr2, Exph5, Stx3, Snx27, Pam16, Ei24, Mtch2, Oaz1, Bcap29, Tmed3, Fam76b, Arf3, Sorl1, Sec61a2, Mapk1, Tmed1, Spag17, Tamalin, Kif1a, Vps54, Rab5b, Adipoq, Pkig, Jup,
Ramp2, Snap23, Ift27, Dnlz, Rab22a, Ubr4, Cdh1, Becn1, Tmed9, Ap2a2, Stxbp1, Samm50, Pom121l2, Nup188, Vps53, Akap5, Tmco6, E2f3, Mbtps2, Gpn3, Timm23, Ipo7, Cse1l, Drd1, Nup160,
Emd, Nup93, Arfrp1, Scrib, Rab1b, Nup98, Kif5c, Stk4, Rph3a, Xpo1, Kcnip3, Ing1, Ipo8, Sec24a, Ap3b1, Pdcd10, Myo5b, Ywhae, Hspa4, Stam, Snx16, Chchd4, Usp9x, Ipo9, Rilpl1,
Ubr5, Klc1, Nup107, Prickle1, Fam53a, Snx8, Cdc42, Efcab7, Vps4a, Ahcyl1, Bcr, Tsc2, Arf6, Lamp2, Adar, Zdhhc19, Fam91a1, Sec24d, Rab18, Tomm40, Mdfic, Nup85, Ap1b1, Pex12, Sirt7,
Aspscr1, Srp54a, Myo5a, Ap3s2, Ap2b1, Sirt6, Arl5a, Arl4d, Sec23b, Clip1, Pik3r4, Lmna, Rims2, Clu, Ran, Gnptab, Rab14, Rpain, Timm17a, Ptpn14, Stx8, Fam170a, Kcnq3, Hdac6, 5730455P16Rik,
Mllt6, Sec24c, Tlk1, Pick1, Ap1s1, Notch1, Vps37b, Rtn2, Neto1, Tmed4, Fgf9, Rab10, Nup88, Mecp2, Prr5l, Cd24a, Mon1b, Scamp3, Angpt1, Xpo5, Trp53, Snx11, Tbk1, Scfd2, Rab27b,
Tek, Stx16, Ipo4, Laptm5, Igtp, Nedd4, Arl6, Chp2, Sorcs2, Rph3al, Agap3, Pttg1ip, Napa, Snupn, Phb2, Pex5l, Agt, Nxt1, Vps26c, Tram1, Hikeshi, Desi1, Rapgef3, Txnip, Arl4c,
Stx12, Sytl1, Hyal2, Bloc1s6, Ap1g1, Gbp4, Insig2, Rangap1, Tert, Tmed11, Washc1, Myo7a, Syk, Vamp4, Ppp3ca, Nup62cl, Nup62, Grpel1, Snx9, Wdr11, Rab17, Arfip2, Ric1, Umod, Vps18,
Il6, Nr4a1, Vps45, Grip2, Sytl2, Peg12, Ipo5, Glp1r, Ap4b1, Tomm40l, Grik2, Vti1a, Uaca, Stx19, Rab28, Dnajc27, Apba1, Appbp2, Large1, Stx18, Sytl4, Vamp2, Arl5c, Dtnbp1, Cd74,
Epm2a, Pik3r1, Mapk14, Sar1a, Pola2, Hspa5, Mbtps1, Frat1, Dmap1, Lrrc7, Rab21, Grk3, Ufm1, Vps11, Timm44, Atf2, Xpot, Ankle1, Snx5, Sec24b, Trim37, Wls, Timm50, Ramp1, Camsap3,
Pex6, Xbp1, Mfsd8, Sh3tc2, Tmed5, Gfap, Ate1, Slu7, Plk3, Clta, Pex2, Pcnt, Xpo6, Tmed6, Sec13, Heatr3, Snx6, Cltc, Nolc1, Ywhab, Vipas39, Kif3a, Lrrk2, Tram1l1, Fam53b,
Timm17b, Vps8, Prkcd, Ep300, Chm, Tomm70a, Zic1, Copa, Gpihbp1, Tardbp, Sp100, Romo1, Napb, Nfatc3, Flna, Rhob, 1700009N14Rik, Asph, Stx17, Rab1a, Reep2, Arf1, Arhgap44, Pex39, Stx4a,
Rab38, Sec23a, Sec61b, Stx7, Dyrk1a, Ap1m1, Bloc1s2, Rab5a, Gper1, Pom121, Rab8b, Nutf2, Ipo13, Prkaca, Smurf1, Kcmf1, Kpnb1, Bcl3, Anp32b, Appl1, Cog7, Trim23, Brca1, Creld2, Stx11,
Arf5, Clip3, Cep131, Septin8, Grpel2, Stx1b, Ap4s1, Ppp3r1, Ddx56, Vps37d, Gga3, Atp13a2, Snx33, Cdk5, Mtch1, Tomm20l, Copg1, Six3, Ap2m1, Jak2, Pex3, Mapk8ip3, Calr, Trarg1, Ifng,
Ptpn23, Lypla1, Map1a, Pdcd6, Uso1, Dnajc19, Kif13a, Snx3, Pttg1ip2, Nsf, Ap2s1, Ap4m1, Gpn1, Bmal1, Ifi27, Pex7, Hdac3, Kif5a, Pkd1, Vps39, Snapin, Ranbp2, Cchcr1, Atp6ap1, Tmed7,
Kpna6, Lyset, Hcls1, Commd1, Mavs, Cdk1, Pcm1, Scg5, Tomm7, Snx13, Sort1, Rabl2, Tnpo2, Abra, Scfd1, C2cd5, Exoc6b, Pck1, Mon1a
